medullary reticular formation development (GO:0021723)
Mus musculus, miEAA, GO Annotations indirect mature

microRNAs (5):
mmu-miR-362-3p, mmu-miR-598-3p, mmu-miR-329-3p, mmu-miR-743a-3p, mmu-miR-743b-3p
